ESRP2 (Homo sapiens): relations recorded in curated interaction databases

ESRP2 interacts with ALG1L1P (BioGRID) [PMID 33961781]; ANKK1 (BioGRID) [PMID 33961781]; APBA3 (BioGRID) [PMID 33961781]; ATF1 (BioGRID) [PMID 35831314]; ATG7 (BioGRID) [PMID 33961781]; ATXN7L3B (BioGRID) [PMID 35831314]; B4GALT2 (BioGRID) [PMID 33961781]; BAG2 (BioGRID) [PMID 33961781]; BCAR1 (BioGRID) [PMID 33001583]; BRD7 (BioGRID) [PMID 30940648]; C9orf163 (BioGRID) [PMID 33961781]; C9orf72 (IntAct) [PMID 29950492]; CDK20 (BioGRID) [PMID 33961781]; CELF1 (BioGRID) [PMID 29395067]; CLEC11A (BioGRID) [PMID 33961781]; COMMD5 (BioGRID) [PMID 33961781]; CRYBB3 (BioGRID) [PMID 33961781]; CUL3 (BioGRID) [PMID 35563538]; D2HGDH (BioGRID) [PMID 33961781]; DECR2 (BioGRID) [PMID 33961781]; DTX2 (BioGRID) [PMID 35198878]; ELAVL1 (BioGRID) [PMID 29395067]; F12 (BioGRID) [PMID 33961781]; FAM120C (BioGRID) [PMID 29395067]; FBXL9P (BioGRID) [PMID 33961781].
ESRP2 interacts with FOXF2 (BioGRID) [PMID 33961781]; FOXP3 (IntAct/BioGRID) [PMID 25609649]; FUS (BioGRID) [PMID 35831314]; GALNT9 (BioGRID) [PMID 33961781]; H1-1 (IntAct/BioGRID) [PMID 30021884]; HES6 (BioGRID) [PMID 33961781]; HNRNPCL2 (BioGRID) [PMID 33961781]; HNRNPLL (IntAct/BioGRID) [PMID 28514442, 33961781]; HSP90B1 (IntAct/BioGRID) [PMID 30021884]; HSPA8 (IntAct/BioGRID) [PMID 30021884, 33961781]; HSPB8 (BioGRID) [PMID 33961781]; HSPBP1 (BioGRID) [PMID 33961781]; IL12RB1 (BioGRID) [PMID 33961781]; INF2 (BioGRID) [PMID 33961781]; MAPK15 (BioGRID) [PMID 33961781]; MBNL1 (BioGRID) [PMID 33961781]; MCCC2 (BioGRID) [PMID 35831314]; MFSD4A (BioGRID) [PMID 33961781]; MGARP (BioGRID) [PMID 33961781]; NPAS1 (BioGRID) [PMID 33961781]; NUMBL (BioGRID) [PMID 21988832]; PITRM1 (BioGRID) [PMID 35831314]; PLBD1 (BioGRID) [PMID 33961781]; PLEKHA4 (BioGRID) [PMID 31091453]; PLEKHG7 (BioGRID) [PMID 33961781].
ESRP2 interacts with PSG11 (BioGRID) [PMID 33961781]; RBFOX2 (BioGRID) [PMID 33961781]; RBM47 (BioGRID) [PMID 29395067]; RBMS1 (BioGRID) [PMID 29395067]; REC8 (BioGRID) [PMID 33961781]; RFXANK (BioGRID) [PMID 33961781]; RHOH (BioGRID) [PMID 33961781]; RIOK1 (BioGRID) [PMID 21081503]; RNF111 (BioGRID) [PMID 26522722]; RNF123 (BioGRID) [PMID 29676528]; RPA1 (BioGRID) [PMID 24332808]; RPA2 (BioGRID) [PMID 24332808]; RPA3 (BioGRID) [PMID 24332808]; SMAP2 (BioGRID) [PMID 29395067]; SULT1C4 (BioGRID) [PMID 33961781]; TOP3B (BioGRID) [PMID 35748872]; TRMU (BioGRID) [PMID 33961781]; TSHR (BioGRID) [PMID 33961781]; TUBA1B (BioGRID) [PMID 33961781]; TUBB (BioGRID) [PMID 33961781]; UBAP2L (BioGRID) [PMID 29395067]; UBQLN2 (BioGRID) [PMID 35831314]; VPS16 (IntAct/BioGRID) [PMID 26496610]; ZFP36 (BioGRID) [PMID 29395067]; ZNF252P-AS1 (BioGRID) [PMID 33961781].